# Molybdenum cofactor deficiency, type B2

Organism: Homo sapiens
Source: Rat Genome Database disease ontology annotations
Evidence codes: IAGP association of genotype and phenotype

A rare autosomal recessive metabolic disorder characterized by neonatal onset of intractable seizures, opisthotonus, and facial dysmorphism associated with hypouricemia and elevated urinary sulfite levels. Caused by homozygous or compound heterozygous mutation in the MOCS3 gene on chromosome 20q13.

Genes annotated directly (1):
- MOCS3 (molybdenum cofactor synthesis 3): IAGP from ClinVar; IAGP from OMIM

Identifier: DOID:9009398
Synonyms: MOCODB2
Parent terms: is a molybdenum cofactor deficiency
